Organism: Gallus gallus
Source: miRDB v6.0
Method: targets predicted by MirTarget, scored from 50 to 100; a score above 80 is most likely real

Predicted targets, score 80 to 90 (36):
- SHB (SH2 domain containing adaptor protein B)
- FAM89A (family with sequence similarity 89 member A)
- IFT140 (intraflagellar transport 140)
- ZNF654 (zinc finger protein 654)
- STAMBPL1 (STAM binding protein like 1)
- TRMT13 (tRNA methyltransferase 13 homolog)
- FANCF (Fanconi anemia, complementation group F)
- JAK1 (Janus kinase 1)
- VNN2 (vanin 2)
- CD226 (CD226 molecule)
- LRRC19 (leucine rich repeat containing 19)
- HDAC2 (histone deacetylase 2)
- MGEA5 (meningioma expressed antigen 5 (hyaluronidase))
- SIAH1 (siah E3 ubiquitin protein ligase 1)
- GRIN2A (glutamate ionotropic receptor NMDA type subunit 2A)
- PTPN11 (protein tyrosine phosphatase non-receptor type 11)
- SIX5 (SIX homeobox 5)
- SEMA6D (semaphorin 6D)
- NPY6R (neuropeptide Y receptor Y6)
- ZBTB20 (zinc finger and BTB domain containing 20)
- LPP (LIM domain containing preferred translocation partner in lipoma)
- LOC420562 (probable acyl coa dehydrogenase 6-like)
- RASA1 (RAS p21 protein activator 1)
- CDH10 (cadherin 10)
- KLF13 (Kruppel like factor 13)
- RBP1 (retinol binding protein 1)
- PAPD4 (poly(A) RNA polymerase D4, non-canonical)
- LRP1B (LDL receptor related protein 1B)
- CRKL (CRK like proto-oncogene, adaptor protein)
- PRTG (protogenin)
- DOC2B (double C2 domain beta)
- LOC101749460 (interleukin-31 receptor subunit alpha-like)
- NMNAT1 (nicotinamide nucleotide adenylyltransferase 1)
- FAM83D (family with sequence similarity 83, member D)
- CPEB4 (cytoplasmic polyadenylation element binding protein 4)
- CEP290 (centrosomal protein 290)

Predicted targets, score 90 to 100 (16):
- SCN9A (sodium voltage-gated channel alpha subunit 9)
- ARIH1 (ariadne RBR E3 ubiquitin protein ligase 1)
- HIPK3 (homeodomain interacting protein kinase 3)
- MYPN (myopalladin)
- SIM1 (SIM bHLH transcription factor 1)
- NR2C2 (nuclear receptor subfamily 2 group C member 2)
- SLC39A10 (solute carrier family 39 member 10)
- TLCD4 (TLC domain containing 4)
- FIGN (fidgetin, microtubule severing factor)
- LONP2 (lon peptidase 2, peroxisomal)
- ADD3 (adducin 3 (gamma))
- OLFM3 (olfactomedin 3)
- EFHC2 (EF-hand domain containing 2)
- NFIB (nuclear factor I B)
- PPP1R13B (protein phosphatase 1 regulatory subunit 13B)
- KLHL15 (kelch like protein 15)

Transcript models since retired from RefSeq, score 80 or more (37):
XM_015291436, XM_004937324, XM_015280081, XM_015297817, XM_004942018, XM_015286013, XM_015291937, XM_015280082, XM_015291940, XM_015291941, XM_004939641, XM_015291945, XM_015291435, XM_003642083, XM_015291944, XM_015280079, XM_015288984, XM_015291440, XM_015290629, XM_015289637, XM_422021, XM_015292417, XM_015286014, XM_015291438, XM_015280265,
XM_015288634, XM_015280077, XM_015287841, XM_015283530, XM_015280267, XM_015291439, XM_004937604, XM_015291947, XM_015291943, XM_003642990, XM_015291942, XM_004937602

microRNA: gga-miR-7448-3p
